Organism: Homo sapiens
Source: LncTarD

Positively regulated targets (1):
- MALAT1 (metastasis associated lung adenocarcinoma transcript 1): Non-small cell lung cancer, interact with protein, cell migration(+);cell invasion(+);cell growth(+); PMID 26265046

Regulator (lncRNA or gene): TARDBP (TAR DNA binding protein)
